GO term: TIM23 mitochondrial import inner membrane translocase complex
Species: Drosophila melanogaster
Database: Gene Ontology annotations
Description: The protein transport machinery of the mitochondrial inner membrane that typically transports proteins that possess a matrix-targeting N-terminal presequence. The TIM23 complex contains three essential Tim proteins: Tim17 and Tim23 are thought to build a preprotein translocation channel while Tim44 interacts transiently with the matrix heat-shock protein Hsp70 to form an ATP-driven import motor.
Identifier: GO:0005744
Synonyms: mitochondrial inner membrane pre-sequence translocase complex; mitochondrial inner membrane presequence translocase complex; Tim23 complex
Parent terms: is a inner mitochondrial membrane protein complex
Child terms with annotated genes: PAM complex, Tim23 associated import motor (7)
Aspect: cellular component
Evidence codes: IBA biological aspect of ancestor; IC inferred by curator; IEA electronic annotation; ISS sequence or structural similarity; TAS traceable author statement

Genes annotated directly (11):
- blp (black pearl): part of, IEA
- CG11779 (uncharacterized protein): part of, IC
- CG1409 (uncharacterized protein): part of, IEA
- CG7382 (uncharacterized protein): part of, IEA; ISS; IBA
- CG7394 (uncharacterized protein): part of, ISS
- Dd (Dullard): part of, IEA
- Hsc70-5 (Heat shock protein 70 cognate 5): part of, ISS
- Roe1 (Roe1): part of, ISS
- Tim17b (Translocase of the inner mitochondrial membrane 17b): part of, TAS PMID:21998726; IBA
- Tim17b2 (Translocase inner membrane 17): part of, IBA; ISS PMID:8893850
- ttm50 (tiny tim 50): part of, TAS PMID:32848200; ISS; IBA; IEA

Genes annotated directly: part of, IBA (4):
CG1724, Tim17a1, Tim17a2, Tim17b1

Genes annotated directly: part of, ISS; IBA (4):
- CG6878 (uncharacterized protein)
- Tim23 (Translocase of inner mitochondrial membrane 23)
- ttm2 (tiny tim 2)
- ttm3 (tiny tim 3)

Further genes annotated to more specific terms (1):
CG32727
